EYA4 (Homo sapiens): relations recorded in MSigDB transcription factor motif sets

EYA4 has its expression controlled by BPTF; CRX; CUX1; EGR1; EGR2; EGR3; EN1; GATA1; KLF12; LEF1; MEIS1; MYC; SMAD3; SP1; STAT1; STAT2; TCF3; ZIC1.